Organism: Macaca mulatta
Source: Gene Ontology annotations
Aspect: biological process
Evidence codes: IBA biological aspect of ancestor; IEA electronic annotation

Genes annotated directly (1):
- FLAD1 (flavin adenine dinucleotide synthetase 1): involved in, IBA; IEA

GO term: FAD biosynthetic process
The chemical reactions and pathways resulting in the formation of FAD, the oxidized form of flavin-adenine dinucleotide.
Identifier: GO:0006747
Synonyms: FAD anabolism; FAD biosynthesis; FAD formation; FAD synthesis; oxidized flavin adenine dinucleotide biosynthesis; oxidized flavin adenine dinucleotide biosynthetic process
Parent terms: is a FAD metabolic process; is a flavin adenine dinucleotide biosynthetic process
